activated T cell proliferation (GO:0050798)
Mus musculus, miEAA, GO Annotations indirect mature

microRNAs (18):
- mmu-miR-1192
- mmu-miR-129-5p
- mmu-miR-135a-2-3p
- mmu-miR-207
- mmu-miR-210-3p
- mmu-miR-24-3p
- mmu-miR-26a-5p
- mmu-miR-301b-3p
- mmu-miR-3093-5p
- mmu-miR-324-3p
- mmu-miR-342-3p
- mmu-miR-343
- mmu-miR-3473c
- mmu-miR-377-3p
- mmu-miR-495-3p
- mmu-miR-669c-5p
- mmu-miR-669n
- mmu-miR-692
